Fasciola hepatica: curated Gene Ontology annotations
Source: UniProt-GOA
Evidence codes: EXP inferred from experiment; IDA direct assay; IPI physical interaction; ISS sequence or structural similarity

proteolysis (biological process, GO:0006508)
- Cat-1 (Cathepsin L-like proteinase): involved in, IDA PMID:8192668

cysteine-type endopeptidase activity (molecular function, GO:0004197)
- Cat-1: enables, IDA PMID:8192668

endopeptidase activity (molecular function, GO:0004175)
- Cat-1: enables, IDA PMID:8192668

identical protein binding (molecular function, GO:0042802)
- Q9NIG5 (EF-hand domain-containing protein): enables, IPI with UniProtKB:Q9NIG5 PMID:21078120

propionyl-CoA:succinate CoA-transferase activity (molecular function, GO:0043821)
- C6EUD4 (Succinyl-CoA:acetate/propanoyl-CoA:succinate CoA transferase): enables, EXP PMID:19103231

thioredoxin-dependent peroxiredoxin activity (molecular function, GO:0140824)
- P91883 (Thioredoxin peroxidase): enables, ISS

extracellular region (cellular component, GO:0005576)
- Cat-1: located in, IDA PMID:8192668

mitochondrial inner membrane (cellular component, GO:0005743)
- UBCRBP (Cytochrome b-c1 complex subunit 7): located in, ISS

mitochondrion (cellular component, GO:0005739)
- C6EUD4: located in, EXP PMID:19103231
